Organism: Homo sapiens
Source: Harmonizome
Protein-protein interactions from low-throughput or high-throughput studies aggregated by Pathway Commons from the following databases: Reactome, NCI Pathways, PhosphoSite, HumanCyc, HPRD, PANTHER, DIP, BioGRID, IntAct, BIND, Transfac, MiRTarBase, Drugbank, Recon X, Comparative Toxicogenomics Database, and KEGG

MAX, TAF1, UBC (SLC2A6; solute carrier family 2 (facilitated glucose transporter), member 6. Hexose transport into mammalian cells is catalyzed by a family of membrane proteins, including SLC2A6, that contain 12 transmembrane domains and a number of critical conserved residues.[supplied by OMIM, Jul 2002] (NCBI Entrez Gene Database, 11182))
AMIGO1, AMIGO2 (AMIGO3; adhesion molecule with Ig-like domain 3.  (NCBI Entrez Gene Database, 386724))
UBC (METTL5; methyltransferase like 5.  (NCBI Entrez Gene Database, 29081))
HNF1A, HNF4A (HHLA2; HERV-H LTR-associating 2. This gene encodes a protein ligand found on the surface of monocytes. The encoded protein is thought to regulate cell-mediated immunity by binding to a receptor on T lymphocytes and inhibiting the proliferation of these cells. Alternate splicing results in multiple transcript variants. [provided by RefSeq, Sep 2013] (NCBI Entrez Gene Database, 11148))
ONECUT1, ZSCAN1 (INSM2; insulinoma-associated 2.  (NCBI Entrez Gene Database, 84684))
CPSF4, UBC (SLC12A9; solute carrier family 12, member 9.  (NCBI Entrez Gene Database, 56996))
HSP90AA1, HSP90AB1 (STK32B; serine/threonine kinase 32B.  (NCBI Entrez Gene Database, 55351))
CACTIN, G2E3, PRKCB (LST1; leukocyte specific transcript 1. The protein encoded by this gene is a membrane protein that can inhibit the proliferation of lymphocytes. Expression of this gene is enhanced by lipopolysaccharide, interferon-gamma, and bacteria. Several transcript variants encoding different isoforms have been found for this gene. [provided by RefSeq, Oct 2011] (NCBI Entrez Gene Database, 7940))
ATXN1, NRF1, SMAD4 (TCTA; T-cell leukemia translocation altered.  (NCBI Entrez Gene Database, 6988))
ELAVL1, SUV39H1, UBC, ZDHHC17 (MSANTD3; Myb/SANT-like DNA-binding domain containing 3.  (NCBI Entrez Gene Database, 91283))
TYROBP (CD300E; CD300e molecule. This gene encodes a member of the CD300 glycoprotein family of cell surface proteins expressed on myeloid cells. The protein interacts with the TYRO protein tyrosine kinase-binding protein and is thought to act as an activating receptor. [provided by RefSeq, Nov 2012] (NCBI Entrez Gene Database, 342510))
TYROBP (SIGLEC14; sialic acid binding Ig-like lectin 14.  (NCBI Entrez Gene Database, 100049587))
ELAVL1, MAST2, UBC (MXRA7; matrix-remodelling associated 7.  (NCBI Entrez Gene Database, 439921))
FLT3, NRL (FIZ1; FLT3-interacting zinc finger 1. This gene encodes zinc finger protein, which interacts with a receptor tyrosine kinase involved in the regulation of hematopoietic and lymphoid cells. This gene product also interacts with a transcription factor that regulates the expression of rod-specific genes in retina. [provided by RefSeq, Jul 2008] (NCBI Entrez Gene Database, 84922))
UBC, VHL (RBPMS2; RNA binding protein with multiple splicing 2.  (NCBI Entrez Gene Database, 348093))
APP, SPP1, SRPK1, UBC (RIMS4; regulating synaptic membrane exocytosis 4.  (NCBI Entrez Gene Database, 140730))
TUBGCP4, UBC (SDSL; serine dehydratase-like.  (NCBI Entrez Gene Database, 113675))
CERS2, ILF3 (ELOVL7; ELOVL fatty acid elongase 7.  (NCBI Entrez Gene Database, 79993))
APP (SYCP2L; synaptonemal complex protein 2-like.  (NCBI Entrez Gene Database, 221711))
UBC (DDHD1; DDHD domain containing 1.  (NCBI Entrez Gene Database, 80821))
ACTN1, SAMHD1 (HSF5; heat shock transcription factor family member 5.  (NCBI Entrez Gene Database, 124535))
UBC, YWHAQ (ADCK2; aarF domain containing kinase 2.  (NCBI Entrez Gene Database, 90956))
CXCR1, CXCR2, HNF4A, ONECUT1 (CXCL3; chemokine (C-X-C motif) ligand 3. This antimicrobial gene encodes a member of the CXC subfamily of chemokines. The encoded protein is a secreted growth factor that signals through the G-protein coupled receptor, CXC receptor 2. This protein plays a role in inflammation and as a chemoattractant for neutrophils. [provided by RefSeq, Sep 2014] (NCBI Entrez Gene Database, 2921))
CDK5RAP3 (LYPD6B; LY6/PLAUR domain containing 6B.  (NCBI Entrez Gene Database, 130576))
HSPA1B, JUN, NRF1, PRKAA1, STK11, STK16 (SNRK; SNF related kinase. SNRK is a member of the sucrose nonfermenting (SNF)-related kinase family of serine/threonine kinases (Kertesz et al., 2002 [PubMed 12234663]).[supplied by OMIM, Apr 2009] (NCBI Entrez Gene Database, 54861))
NDEL1 (CCSER1; coiled-coil serine-rich protein 1.  (NCBI Entrez Gene Database, 401145))
ARRB1, ARRB2, CNR1, HCRT, SRC (HCRTR1; hypocretin (orexin) receptor 1. The protein encoded by this gene is a G-protein coupled receptor involved in the regulation of feeding behavior. The encoded protein selectively binds the hypothalamic neuropeptide orexin A. A related gene (HCRTR2) encodes a G-protein coupled receptor that binds orexin A and orexin B. [provided by RefSeq, Jan 2009] (NCBI Entrez Gene Database, 3061))
KDM5B (PRDM13; PR domain containing 13.  (NCBI Entrez Gene Database, 59336))
ABCE1, HNF4A, RNH1, YWHAQ (RNASE2; ribonuclease, RNase A family, 2 (liver, eosinophil-derived neurotoxin). The protein encoded by this gene is a non-secretory ribonuclease that belongs to the pancreatic ribonuclease family, a subset of the ribonuclease A superfamily. The protein antimicrobial activity against viruses. [provided by RefSeq, Oct 2014] (NCBI Entrez Gene Database, 6036))
ATG16L1, HOXA1, RABAC1, RTN3, RTN4 (RAB33A; RAB33A, member RAS oncogene family. The protein encoded by this gene belongs to the small GTPase superfamily, Rab family. It is GTP-binding protein and may be involved in vesicle transport. [provided by RefSeq, Jul 2008] (NCBI Entrez Gene Database, 9363))

Collection: Pathway Commons Protein-Protein Interactions
